regulation of corticotropin secretion
Canis lupus familiaris, Gene Ontology annotations

Any process that modulates the frequency, rate or extent of the regulated release of corticotropic hormone from a cell.

Identifier: GO:0051459
Synonyms: regulation of ACTH secretion; regulation of adrenocorticotropic hormone secretion; regulation of adrenocorticotropin secretion; regulation of adrenotropin hormone secretion; regulation of adrenotropin secretion; regulation of corticotropic hormone secretion
Parent terms: is a regulation of endocrine process; is a regulation of peptide hormone secretion
Regulates: regulates corticotropin secretion
Child terms with annotated genes: negative regulation of corticotropin secretion (1); positive regulation of corticotropin secretion (4)
Aspect: biological process
Evidence codes: IEA electronic annotation

Genes annotated directly (1):
- CRHBP (corticotropin releasing hormone binding protein): involved in, IEA

Further genes annotated to more specific terms (4):
GHRL, CRH, UCN, CRHR1
